severe combined immunodeficiency, autosomal recessive, T cell-negative, B cell-negative, NK cell-positive
Mus musculus, Alliance of Genome Resources disease annotations

A severe combined immunodeficiency characterized by being T cell-negative, B cell-negative and natural killer cell-positive and that has material basis in mutation in the RAG1 and RAG2 genes on chromosome 11p12.

Identifier: DOID:0090013
Synonyms: ATYPICAL SEVERE COMBINED IMMUNODEFICIENCY DUE TO COMPLETE RAG1/2 DEFICIENCY; SCID due to complete RAG1-2 deficiency; SCID, T Cell-Negative, B Cell-Negative, NK Cell-Positive; severe combined immunodeficiency, B cell-negative; severe combined immunodeficiency disease, autosomal, T cell-negative, B cell-negative, NK cell-positive; severe combined immunodeficiency due to complete RAG1-2 deficiency
Parent terms: is a autosomal recessive disease; is a severe combined immunodeficiency
Evidence codes: IEA electronic annotation; TAS traceable author statement

Associated genes (3):
- Prkdc (protein kinase, DNA activated, catalytic polypeptide): implicated, TAS (Prkdc<scid>) PMID:6823332
- Rag1 (recombination activating 1): implicated via orthology, IEA based on RAG1 (Hsa)
- Rag2 (recombination activating gene 2): implicated, TAS (Rag2<tm1Fwa>) PMID:1547487 | implicated via orthology, IEA based on RAG2 (Hsa)
